Hip
Homo sapiens, Enrichr library PhenGenI Association 2021

Set type: genes mapped to variants associated with a trait
Resource: https://www.ncbi.nlm.nih.gov/gap/phegeni

Genes (956):
AADAT, AASDHPPT, AASS, ABCB11, ABI3BP, ACAN, ACP6, ACSS3, ACTBL2, ACTBP2, ACTR3P3, ADAM28, ADAMTS17, ADAMTS18, ADAMTS3, ADAMTS9-AS2, ADAMTSL1, ADAMTSL3, ADCY3, ADCY9, ADGRG6, ADGRL3, ADGRL4, ADGRV1, ADH7,
ADRA1A, ADRB2, AFAP1L2, AFF2, AGBL1, AGMO, AHCYP2, AIFM1P1, AJAP1, AKTIP, ALKAL2, ANAPC10, ANAPC4, ANK1, ANKRD44, ANKS1B, ANP32A-IT1, ANXA10, AP3B1, APOL4, APOOP4, AQP2, ARGFXP1, ARHGAP20, ARHGAP22,
ARHGAP6, ARIH2P1, ARL2BPP6, ARL2BPP7, ARL5B, ARMC8P1, ARMH4, ARMS2, ARSB, ASCC3, ASS1P14, ATAD5, ATG3P1, ATOH1, ATP13A2, ATP2A1, ATP5F1AP4, ATP6V0E1P4, ATP6V1G1P7, ATXN7L3B, ATXN8OS, AUTS2, B3GALT1, B3GLCT, B4GALNT3,
BAZ2B, BCDIN3D, BCR, BDNF, BDNF-AS, BLTP3A, BMP6, BMS1P19, BOD1, BPIFB5P, BPIFB9P, BRINP2, BTBD3, BTF3P7, BZW2, C12orf75, C1D, C1orf216, C2CD3, C3, C4orf17, C6, CA10, CA8, CABCOCO1,
CABLES1, CABYRP1, CACNA1D, CACNA1E, CACNA2D3, CADM2, CALCR, CALM2P1, CAMK1G, CARM1LP, CASC17, CASC18, CASC20, CASK, CBLB, CBLN4, CCDC179, CCDC59, CCDC66, CCDC71L, CCDC91, CCND1, CCSER1, CD109, CD2AP,
CDC50B, CDH10, CDH13, CDH19, CDH2, CDH23, CDK6, CDRT4, CENPW, CEP162, CEP295, CERS6, CFAP144, CFAP418, CHCHD3P2, CHCHD4P2, CHD7, CHRD, CKS1BP2, CLCN3, CLIC5, CLIP1, CLNK, CLYBL, CNTN5,
CNTN6, COBLL1, COL12A1, COL13A1, COL21A1, COL24A1, CORO7, CORO7-PAM16, CPA6, CPEB2, CPNE3, CPNE4, CPS1-IT1, CPSF2, CRADD, CRHR1, CSMD1, CSMD3, CSRNP3, CTNND2, CTTNBP2, CYB5AP5, CYCSP3, CYCSP30, CYCSP42,
CYCSP55, CYLC2, CYP17A1, DACH1, DCAF12L2, DCC, DDR2, DDX1, DDX42, DEFB112, DIS3L2, DLEU1, DLEU7, DLG2, DLGAP1, DMD, DNAH8, DNAJA1P4, DNAJC5B, DNM3, DOCK8, DOT1L, DPP6, DPY19L1, DSP,
DTNB, DYM, EBF1, EBLN1, EDA, EDN1, EDN3, EEF1A1P11, EEF1A1P14, EEF1A1P37, EEF1A1P43, EEF1DP3, EEIG2, EFCAB6, EFEMP1, EFNA5, EIF2AP4, EIPR1, ELL2P2, EMP1, ENTPD4, EPB41L1, EPHA6, EPHB3, EPM2A,
EPRS1, ERCC3, ESM1, ETAA1, ETV5, EVI2B, EVX2, F9, FAF1, FAIM2, FAM107B, FAM124A, FAM135B, FAM170A, FAM184A, FARSBP1, FAS-AS1, FAT1, FBLN2, FBXL17, FBXL2, FBXW2, FCF1P3, FERD3L, FEZ2,
FGFR3P2, FKBP1C, FLRT1, FLT1, FMN2, FNDC3B, FNDC7, FOXO3, FPGT-TNNI3K, FREM1, FRK, FRMD4B, FRS2, FRY-AS1, FSIP1, FTLP19, FTO, GABPB1, GADD45A, GALNTL6, GAPDHP57, GBE1, GIPR, GJA1, GLRB,
GLYATL1, GLYATL1P2, GMDS, GNA12, GNAT2, GNRHR, GPC5, GPR139, GPRC5B, GPRIN3, GSDMC, GSDME, GTF3AP5, GUCY1A2, H2AC7, H2BC7, H3C4, HACE1, HCG24, HDAC11, HECTD2-AS1, HHIP, HHLA2, HIGD1AP18, HLA-DPA3,
HLA-S, HLX, HMGA1, HMGA2, HMGB1P13, HMGB3P15, HMGCR, HMGN2P29, HMGN2P6, HMGN2P8, HMGN3, HMGXB4, HNRNPA1P58, HNRNPA1P60, HNRNPA1P67, HNRNPA3P5, HNRNPA3P8, HNRNPCP9, HPRT1P2, HSP90AA4P, HSP90AA6P, HSP90AB3P, HSPA8P12, HSPA8P8, HSPA9P2,
HSPD1P22, HSPD1P5, HSPE1P1, HTR4, IFITM9P, IFT57, IGBP1P5, IGF2BP3, IGFBPL1, IL1RAPL1, IL20RA, IL22RA2, IMPDH1P4, INO80, INSR, INTS7, INTU, IPO7, IRAK1BP1, IRF2, IRX2, IRX4-DT, ISCA1P6, JADE1, JAM2,
JAZF1, JCAD, KC6, KCNB2, KCNH7, KCNH8, KCNK12, KCNMA1, KCNT2, KHDRBS2, KIF2A, KLF14, KLHL1, KLHL31, KNL1, KRT77, KRT8P21, L3MBTL3, LARP1BP1, LARP7P4, LCE3A, LCEP3, LCEP4, LCORL, LDHBP3,
LHFPL3, LHFPL6, LIN28B-AS1, LIN7C, LINC00159, LINC00261, LINC00290, LINC00351, LINC00395, LINC00460, LINC00491, LINC00540, LINC00547, LINC00558, LINC00563, LINC00583, LINC00644, LINC00673, LINC00706, LINC00707, LINC00851, LINC00895, LINC00900, LINC00924, LINC00939,
LINC01030, LINC01108, LINC01122, LINC01231, LINC01235, LINC01247, LINC01250, LINC01255, LINC01344, LINC01492, LINC01559, LINC02694, LINC02817, LINC02909, LINC02915, LMO3, LMX1A, LNPK, LOC100131047, LOC100192426, LOC100288866, LOC100996770, LOC101926964, LOC101927592, LOC101928114,
LOC101928306, LOC101928418, LOC101928731, LOC101929023, LOC101929028, LOC101929154, LOC101929615, LOC101929680, LOC102546294, LOC102723809, LOC102724653, LOC102724957, LOC284788, LOC401478, LOC440704, LOC646241, LOC90768, LRFN2, LRIG3, LRP12, LRRC1, LRRC4C, LSM3P4, LSM8, LSP1P3,
LTBP1, LTV1P1, LY86, MAB21L4, MACROD1, MACROD2, MAGEA13P, MAGI2, MAGOHB, MALAT1, MAN1A2, MAPRE1P1, MAPRE1P2, MAPT, MAPT-AS1, MARK2P15, MAS1LP2, MBP, MC4R, MCM3, MCM6, MCTP2, MEAK7, MECOM, MED13L,
MED30, MEI4, MET, MICA, MIR100HG, MIR1261, MIR1269A, MIR198, MIR205, MIR29A, MIR302F, MIR3667HG, MIR3686, MIR3924, MIR4275, MIR4304, MIR4417, MIR4418, MIR4445, MIR4472-2, MIR4534, MIR4660, MIR4679-2, MIR4693, MIR4790,
MIR5000, MIR548AQ, MIR6082, MIR612, MIR620, MIR629, MIR642B, MIR646HG, MIR6742, MIR8054, MIR8056, MIS18A, MKLN1, MKX, MME, MOV10, MPHOSPH6, MPHOSPH9, MRE11, MROH2B, MRPL51P1, MRPS35P1, MRPS36P1, MRPS36P2, MRPS5P4,
MSANTD1, MSRB3, MTCL1P1, MTHFD2P5, MTIF2P1, MTMR11, MTND1P10, MTND2P1, MTND2P7, MTND3P4, MTND4P3, MTND5P3, MTNR1B, MUC19, MUPP, MYO5A, MYOCD, NACAP6, NALF2, NAMPT, NCOA6, NCOR2, NEGR1, NENFP2, NF1,
NFKB1, NFKBIZ, NHS, NIFKP2, NKAIN2, NKX3-1, NLGN1, NLGN4X, NOS1AP, NOX3, NPAS3, NPC1, NPM1P1, NPR3, NR2F2-AS1, NRAD1, NRG1, NRG3, NRXN3, NTM, NTRK2, NUDT12, NUDT15P1, NUDT3, NUDT7,
NUP37, NXPH1, OCA2, ODAD2, OR13F1, OR2I1, OR51A6P, OR51A7, OR51G2, OR7K1P, ORC5, OSBPL9P2, OSBPL9P3, OTUD4, PA2G4P2, PACRG, PALM2AKAP2, PAM, PARD3, PARP14, PATJ, PCBP2P3, PCDH15, PCLO, PDE11A,
PDE4D, PDGFD, PDXDC1, PELO, PER3P1, PGAM1P1, PGAM5P1, PGBD3P1, PGRMC2, PHACTR1, PHB1P14, PHF20L1, PICK1, PIEZO2, PITPNM3, PKIA, PKN2, PKP1, PLAG1, PLGRKT, PLOD2, PLSCR4, PLXNA2, PLXNA4, PLXNC1,
PLXND1, POC5, POLR1F, PPARG, PPM1A, PPME1, PPP1R1AP2, PPP1R2C, PPP1R2P10, PPP1R3B, PPP4R4, PPP6C, PRDM9, PRDX4P1, PRICKLE1, PRKCQ-AS1, PRKG1, PRKG2, PRPF38AP2, PRR16, PRRX1, PSD3, PSEN1, PSMA6, PSMB2,
PSME2P5, PSME2P6, PTCH1, PTER, PTH2R, PTP4A1P4, PTPRD, PTPRG, PTPRM, PURPL, R3HDM2P1, RAB9BP1, RABEPKP1, RAC1P5, RAD23BP3, RAI1, RASGEF1B, RBM48P1, RBM8B, RDX, RELN, RFLNA, RFPL3S, RFT1, RGS1,
RGS2, RGS21, RGS6, RIMKLBP2, RIN2, RMC1, RNA5SP133, RNA5SP144, RNA5SP189, RNA5SP22, RNA5SP231, RNA5SP273, RNA5SP291, RNA5SP94, RNASE9, RNF111, RNFT1P2, RNPS1P1, RNU5E-7P, RNU6-81P, RNY4P22, RORA, RPGRIP1L, RPL12P4, RPL15P15,
RPL15P3, RPL17P25, RPL17P45, RPL18AP6, RPL18P7, RPL19P11, RPL21P103, RPL21P46, RPL22P7, RPL23AP3, RPL23AP68, RPL23P3, RPL23P9, RPL24P9, RPL26P17, RPL26P20, RPL29P18, RPL31P12, RPL31P31, RPL31P32, RPL31P48, RPL32P28, RPL34P26, RPL34P9, RPL35AP28,
RPL35AP7, RPL35P2, RPL35P8, RPL35P9, RPL36P1, RPL36P14, RPL41P1, RPL5P31, RPL6P10, RPL6P17, RPL6P18, RPL6P22, RPL6P25, RPL7AP57, RPL7P23, RPL7P45, RPL9P15, RPL9P19, RPL9P21, RPL9P24, RPLP0P3, RPS12P24, RPS15AP22, RPS17P11, RPS23P4,
RPS26P13, RPS26P24, RPS26P29, RPS26P45, RPS26P57, RPS27P10, RPS27P21, RPS2P24, RPS2P25, RPS2P32, RPS3AP42, RPS3AP49, RPS3AP9, RPS7P9, RPS8P8, RPSAP29, RSPO3, RUBCNL, RUNX2, SAMD13, SAR1AP3, SAXO1, SBK1, SCAND1, SDR9C7,
SEC16B, SEMA5A, SENP6, SEPHS1P2, SEPTIN10, SEPTIN5, SERPINH1, SESN3, SETP1, SFMBT2, SGCD, SGCZ, SH2B1, SILC1, SINHCAFP3, SIPA1L2, SKP1P2, SLBP, SLC16A7, SLC24A4, SLC25A20P1, SLC25A37, SLC2A1-DT, SLC2A13, SLC30A8,
SLC34A2, SLC35D2, SLC35F4, SLC38A6, SLC39A13, SLC46A2, SLC4A1APP2, SLC6A15, SLIT2, SMAD7, SMARCE1P2, SMC5, SMCO4, SMIM2-AS1, SMLR1, SMOC2, SNCA, SNCAIP-AS3, SNED1, SNORA33, SNORD123, SNTG2, SORL1, SOWAHC, SOX9,
SPATA16, SPATA33, SPESP1, SPOCK3, SPP1, SPTLC1, SPTLC1P2, SRGAP2, SRGAP2-AS1, SRIP1, SS18, ST18, ST8SIA6-AS1, STARD13, STARP1, STC1, STK32B, STK33P1, STS, STX1B, SUCLA2, SUCLA2-AS1, SUMO2P11, SUZ12, SYT10,
TACR3, TAMM41, TARBP1, TAS2R1, TASOR, TBC1D8, TBX18, TBX3, TCF7L1, TCF7L2, TECRL, TECTA, TEKT3, TENM2, TENM4, TENT5A, TEX35, TFAP2B, TFAP2D, TGFB2, THAP12P9, THBS2, THSD7B, TIAM1, TLR4,
TMCC1, TMCC1P1, TMEM132B, TMEM18, TMEM200A, TMEM225B, TMEM232, TMEM41B, TMEM9, TMPRSS11B, TMTC2, TNNI3K, TOP2A, TOPORSLP, TPO, TPT1P9, TRA2B, TRABD2B, TRANK1, TRDMT1, TRF-GAA8-1, TRI-AAT5-4, TRIM11, TRK-CTT2-5, TRMT44,
TRPS1, TRQ-TTG4-1, TRV-CAC6-1, TRY-GTA1-1, TSC1, TSEN15, TSEN2, TSHZ2, TSPAN13, TSPAN5, TTC29, TTN, TUFM, TWIST1, UACA, UBA52P7, UBE2G2, UBE2WP1, UBP1, USH2A, USP38, UTRN, VAMP1, VCX, VENTXP3,
VENTXP7, VN1R23P, VN1R57P, VN1R70P, VPS53, VTCN1, WDR25, WNT4, YBX1P5, ZBTB38, ZC3H11B, ZC3H4, ZFAT, ZFPM2, ZFYVE9P1, ZHX3, ZNF101P2, ZNF12, ZNF366, ZNF385D, ZNF521, ZNF536, ZNF622, ZNF646P1, ZNF648,
ZNF678, ZP2, ZPLD1, ZRANB3, ZWINT, ZZZ3
